Organism: Homo sapiens
Source: Enrichr library Rare Diseases AutoRIF Gene Lists
Set type: genes associated with a disease
Resource: https://amp.pharm.mssm.edu/geneshot/

Genes (102):
GAN, ERBB2, IL6, BMP2, TCF3, MMP2, CXCR4, TNF, EWSR1, SMAD2, CCNB1, MVD, RECQL4, CDKN1B, MKI67, EGF, RELA, DUX4, RAC1, PCNA, FGF2, NANOG, ABCG2, RHOA, NOTCH1,
BCL2, ZEB1, EGFR, SATB2, CCND1, HIF1A, CASP3, ERCC1, CDK1, TERT, MSC, KIT, MTOR, RB1, EZH2, ERCC2, XIAP, CDK2, ERG, STAT3, RUNX2, CDK4, CASP8, ATR, BCOR,
PLK1, ATM, HMGB1, PTGS2, EFS, REN, VIP, BCR, CDKN1A, SOX2, ABCB1, IGF1R, CDK6, WT1, SPARC, SP1, RHO, CCK, CD34, SIRT1, NPS, ROCK1, BRCA1, CDKN2A, BAX,
CXCL12, TGFB1, IGF1, ADM, MYC, BAD, TNFSF10, POR, FAS, FLI1, TP53, CASP7, MMP9, CD99, AKT1, FOS, VEGFA, CD44, E2F1, CD4, BIRC5, MDM2, CIC, PTEN, STS,
CTNNB1, SRC

Gene list: Osteosarcoma
